GO term: very-low-density lipoprotein particle remodeling
Species: Danio rerio
Database: Gene Ontology annotations
Description: The acquisition, loss or modification of a protein or lipid within a very-low-density lipoprotein particle, including the hydrolysis of triglyceride by hepatic lipase or lipoprotein lipase and the subsequent loss of free fatty acid.
Identifier: GO:0034372
Synonyms: VDL remodeling; VDL remodelling; very-low-density lipoprotein particle remodelling
Parent terms: is a triglyceride-rich lipoprotein particle remodeling
Aspect: biological process
Evidence codes: IBA biological aspect of ancestor

Genes annotated directly (2):
- lpl2a (lipoprotein lipase 2 a): involved in, IBA
- lplb (lipoprotein lipase b): involved in, IBA
